Organism: Homo sapiens
Source: miEAA, miRBase Cluster precursor

microRNAs (3):
hsa-mir-1306, hsa-mir-3618, hsa-mir-6816

microRNA set: chr22 20085746 20114751
